Curated Gene Ontology annotations of one organism
Evidence codes: ISS sequence or structural similarity

mitochondrial inner membrane (cellular component, GO:0005743)
- MT-CYB (Cytochrome b): located in, ISS

Organism: Scytalopus magellanicus
